Gene set: abnormal reissner membrane morphology
Species: Mus musculus (genes given as human orthologs)
Database: Harmonizome dataset MPO Gene-Phenotype Associations
Description: any structural anomaly of the membrane which separates the cochlear duct from the vestibular canal, i.e. the endolymph of the scala media from the perilymph of the scala vestibuli; the Reissner membrane consists of squamous epithelial cells with microvilli toward the ductus, a basement membrane, and a thin layer of connective tissue toward the scala (Mammalian Phenotype Ontology, MP_0006021)
Link: http://www.informatics.jax.org/searches/Phat.cgi?id=MP:0006021
Set type: phenotype
Association: gene-phenotype associations from phenotyping studies of knockout mice
Measurement: association by various assays depending on phenotype

Genes (11):
CYS1 KCNJ10 KCNQ1 LOC102723475 NAGLU PHEX POU3F4 S1PR2 SLC12A2 SLC26A4 SLC4A7
